microRNA set: developmental growth involved in morphogenesis
Species: Mus musculus
Database: miEAA, miRPathDB GO Biological process mature

microRNAs (4):
- mmu-miR-135b-5p
- mmu-miR-1949
- mmu-miR-135a-5p
- mmu-miR-27a-5p
